Set: CAPAN-1
Species: Homo sapiens
Database: Harmonizome dataset COSMIC Cell Line Gene CNV Profiles
Set type: cell line
Association: gene-cell line associations by copy number variation of gene across cell lines
Measurement: copy number variation by microarray

High copy number (655):
TMEM106A MYZAP RPL27 ARB2BP AQP9 NFKBIZ AARSD1 TOMM70 ZBTB11-AS1 RPL24 GCOM1 HSP90AB4P NKIRAS2 IFI35 ALDH1A2 DNAJC7 PTGES3L CNP CCR10 DAPK2 PSMC3IP NXPE3 MLX ZBTB11 MIR2117
TPM1 ABI3BP COASY TUBG2 TUBG1 RPS27L NBR2 NIT2 RETREG3 C2CD4B CCDC200 HSD17B1 FBXL22 IMPG2 CDC50CP CEP97 USP3-AS1 HERC1 CA12 C2CD4A CNTNAP1 LIPC TLN2 MINDY2 SENP7
ZPLD1 USP3 PTGES3L-AARSD1 ODAD4 PLEKHH3 TMEM45A PCNP POLR2M ADAM10 SLTM VPS13C MGC15885 LNP1 VAT1 LINC00910 TBC1D23 ZNF385C NBR1 APH1B LACTB LOC152225 RAB8B CGNL1 CCNB2 TRMT10C
NAGLU RNF111 MIR190A RND2 PDCL3P4 TFG ARL4D ADGRG7 ACLY BECN1 RAMP2 GABRR3 EZH1 CRYBG3 LINC00671 WNK4 PSME3 DHX8 MIR3921 GPR15 MPP3 CMSS1 MIR548A3 FAM81A RAMP2-AS1
ST3GAL6 OR5AC2 AOC3 ANXA2 MIR2116 SOST OR5H14 OR5H15 RIOX2 VPS25 GTF2A2 LDHAL6B MEOX1 CFAP97D1 MIR548G CPOX OR5H1 MPP2 GCNT3 CD300LG OR5K3 OR5K2 G6PC1 OR5K4 ARL6
DUSP3 FOXB1 COL8A1 OR5K1 AOC2 DCBLD2 COA3 ETV4 CLDND1 OR5H2 MYO1E OR5H6 KLHL10 CNTD1 KLHL11 BNIP2 ST3GAL6-AS1 KRT15 KRT39 KRT35 KRT14 KRT13 KRT20 KRT40 KRT36
KRT9 LINC00879 KRTAP3-1 KRT23 KRTAP3-2 KRTAP3-3 KRT12 NT5C3B KRTAP2-1 KRTAP4-11 KRTAP4-7 FKBP10 KRTAP1-1 KRTAP1-3 KRTAP1-4 KRTAP1-5 KRTAP4-8 KRTAP4-9 KRT19 KRT32 RORA KRT42P HAP1 KRT31 KRT37
KRT16 KRTAP9-1 KRT17 P3H4 GAST EIF1 KRT38 KRTAP4-12 KRTAP4-5 KRTAP4-4 LOC100505782 KRTAP4-3 KRTAP4-1 KRTAP4-2 KRTAP4-6 KRTAP9-2 KRTAP17-1 KRT24 KRT10-AS1 TNS4 KRT222 JUP KRT27 TOP2A SMARCE1
KRT25 KRT28 KRT26 KRTAP9-8 KRTAP9-9 KRT33A KRTAP16-1 KRTAP29-1 KRTAP9-3 KRTAP9-4 IGFBP4 KRT34 KRT10 GJD3 CCR7 KRTAP9-7 TFR2 ACHE MIR106B PMS2P1 AGFG2 EPHB4 SPDYE3 NYAP1 CASTOR3P
MBLAC1 MIR4658 MCM7 GNB2 LRCH4 ZCWPW1 STAG3 PCOLCE PVRIG PPP1R35 TSC22D4 ZSCAN21 SAP25 MOSPD3 AP4M1 GIGYF1 PCOLCE-AS1 UFSP1 EPO SRRT TAF6 LAMTOR4 MUC12 MUC17 TRAPPC14
ACTL6B TRIP6 PILRA SPACDR GPC2 MEPCE MIR25 PILRB ZNF3 POP7 MUC3B MIR93 SLC12A9 MUC3A GAL3ST4 FBXO24 ZAN CNPY4 LDB3 COPS6 RARRES1 KCNAB1-AS2 AZGP1P1 SLC33A1 GMPS
ZKSCAN1 AZGP1 KANSL1-AS1 KANSL1 MIR3919 SSR3 CYP3A7-CYP3A51P GFM1 ZNF394 BUD31 RARA SPTSSB CPSF4 LXN ZNF789 CDC6 MLF1 PTCD1 ATP5MF KCNAB1 HGF TIPARP CYP3A43 ZNF655 ZKSCAN5
GJC3 OR2AE1 LINC00886 CYP3A4 CYP3A7 TIPARP-AS1 LOC101243545 ZBED8L SEMA3A SEMA3E ZSCAN25 PA2G4P4 ATP5MF-PTCD1 TRIM4 KCNAB1-AS1 CYP3A5 PTX3 LINC00880 STEAP1 TMEM130 ARPC1B TRIM59 ARPC1A CCNL1 PDAP1
NPTX2 LEKR1 PCLO MIR15B LINC00881 RSRC1 CLDN12 B3GALNT1 IFT80 SCHIP1 STEAP2 LOC101409256 SMC4 MIR3609 NMD3 C3orf80 GTPBP10 DPY19L2P4 TRRAP MIR16-2 OTOL1 MYH16 IL12A SHOX2 RAPGEFL1
SLC66A1LP MSL1 BRI3 SMURF1 ARL14 KPNA7 SCARNA7 PPM1L VEPH1 WIPF2 BAIAP2L1 KPNA4 CASC3 MGC72080 ASNS CACNA2D1 NCEH1 CDK14 NR1D1 OCM2 SAMD9 ECT2 FZD1 SAMD9L AKAP9
TNFSF10 GHSR CYP51A1 EIF5A2 TFPI2 KRIT1 RPL22L1 SPATA16 GATAD1 ANKIB1 LRRD1 BET1 HEPACAM2 RBM48 ERVW-1 MGC16142 GNG11 PEX1 MRPL47 FAM133B NLGN1 COL1A2 MIR4652 VPS50 PON2
DLX6 SLC7A14 GNGT1 DLX5 PON3 TAC1 USP13 CLDN11 SDHAF3 NDUFB5 PON1 PDK4 ASB4 DLX6-AS1 ACTL6A DYNC1I1 THRA MIR653 SLC2A2 SKIL PRKCI SEC62 MIR489 MFN1 CALCR
GPR160 LOC100128164 CDK6 TNIK PEX5L KCNMB3 MIR569 ZNF639 GNB4 FXR1 MED24 CCDC39 PHC3 PPP1R9A ZMAT3 PSMD3 SNORD124 SAMD7 LINC00578 CSF3 DNAJC19 TTC14 LRRC31 LRRC34 LRRIQ4
KCNMB2 PIK3CA TERC ACTRT3 MYNN LRRC3C GSDMA ORMDL3 GSDMB ZPBP2 PLEKHG4B SRD5A1 NEUROD2 NSUN2 LRRC14B CCDC127 EXOC3-AS1 SLC12A7 IRX4 IRX2 UBE2QL1 LOC100506688 AHRR IRX2-DT PDCD6
MIR4635 SDHA NKD2 CLPTM1L MIR4457 TRIP13 SLC6A19 MRPL36 NDUFS6 SLC9A3 LOC100996325 CEP72 MED10 SLC9A3-OT1 PPP1R1B MIR4456 TPPP MIR4277 MIR4454 LINC02145 EXOC3 TERT LPCAT1 CFAP90 LOC728613
SDHAP3 IRX1 SLC6A18 SLC6A3 STARD3 ADAMTS16 ZDHHC11 PNMT ANKRD33B CCT5 CMBL ROPN1L MARCHF6 ROPN1L-AS1 FASTKD3 TCAP ATPSCKMT MTRR DAP MIR4728 BASP1-AS1 MIR4458 PGAP3 C5orf22 LOC729506
MIR4636 DROSHA TARS1 GRB7 ERBB2 MIEN1 SUB1 NPR3 MARCHF11 TAS2R1 SEMA5A IKZF3 ZNF622 LOC340113 SNORD123 RETREG1 RXFP3 BASP1 SLC45A2 C1QTNF3 AMACR LOC401177 MYO10 MIR4637 LOC100130744
OTULINL DNAH5 ANKH TRIO FBXL7 TTC23L DNAJC21 RAI14 BRIX1 PRLR RAD1 AGXT2 LOC340107 CAVIN1 GHDC PLCG2 HCRT MPHOSPH6 CMIP HSD17B2 STAT5A BRCA1 STAT5B RAB5C ATP6V0A1
LOC100129617 RUNDC1 DHX58 MIR4720 SDR42E1 STAT3 KCNH4 MIR5010 GAN PKD1L2 KAT2A GCSH ATMIN CDYL2 C16orf46 FILIP1L HSPB9 DYNLRB2 KRTAP2-4 KRTAP2-3 EPHA6 KRTAP2-2 CENPN CMC2 KRTAP9-6
KRT33B NSUN3 ARL13B STX19 PROS1 DHFR2 MFSD1 IQCJ IQCJ-SCHIP1 TECPR1 BHLHA15 LMTK2 SEMA3D FNDC3B PLD1 TMEM212 NAALADL2-AS3 MIR4789 NAALADL2 SI BCHE SLITRK3 SERPINI2 TBL1XR1 ZBBX
SOX2-OT GOLIM4 PDCD10 WDR49 SERPINI1 MIR551B EGFEM1P MECOM MIR4278 TENT4A LOC442132 BRD9 ADCY2 MIR4279 MTMR12 ZFR ADAMTS12 LOC285692 PDZD2 GOLPH3 CTNND2 LSP1P3 CDH6 PRDM9 CDH10
CDH9 PMCHL1 CDH18 CDH12 GUSBP1

Low copy number (33):
- FGF13 (fibroblast growth factor 13)
- SLC24A2 (solute carrier family 24 member 2)
- OR52N5 (olfactory receptor family 52 subfamily N member 5)
- MIR4473 (microRNA 4473)
- MLLT3 (MLLT3 super elongation complex subunit)
- MIR4474 (microRNA 4474)
- MIR491 (microRNA 491)
- SNORA30 (small nucleolar RNA, H/ACA box 30)
- LOC100506422
- TUSC1 (tumor suppressor candidate 1)
- FOCAD (focadhesin)
- HACD4 (3-hydroxyacyl-CoA dehydratase 4)
- IFNB1 (interferon beta 1)
- IFNW1 (interferon omega 1)
- IZUMO3 (IZUMO family member 3)
- IFNA21 (interferon alpha 21)
- IFNA4 (interferon alpha 4)
- IFNA16 (interferon alpha 16)
- IFNA17 (interferon alpha 17)
- IFNA10 (interferon alpha 10)
- IFNA7 (interferon alpha 7)
- IFNA14 (interferon alpha 14)
- IFNA22P (interferon alpha 22, pseudogene)
- IFNA5 (interferon alpha 5)
- KLHL9 (kelch like family member 9)
- ELAVL2 (ELAV like RNA binding protein 2)
- IFNA6 (interferon alpha 6)
- IFNA13 (interferon alpha 13)
- IFNA2 (interferon alpha 2)
- OR52N1 (olfactory receptor family 52 subfamily N member 1)
- IFNA8 (interferon alpha 8)
- IFNA1 (interferon alpha 1)
- IFNE (interferon epsilon)
